Organism: Mus musculus
Source: Mouse Genome Informatics, Mammalian Phenotype annotations of single-gene genotypes

Genes whose perturbation gives this phenotype (4):
- Npy1r (neuropeptide Y receptor Y1): Npy1r<tm1Tped>/Npy1r<tm1Tped> PMID:15652259
- Bdnf (brain derived neurotrophic factor): Bdnf<tm1Tbn>/Bdnf<tm1Tbn> PMID:9786221
- Gfra3 (glial cell line derived neurotrophic factor family receptor alpha 3): Gfra3<tm1Jmi>/Gfra3<tm1Jmi> PMID:12160745
- Erbb3 (erb-b2 receptor tyrosine kinase 3): Erbb3<tm2Cbm>/Erbb3<tm2Cbm> PMID:9637684

Further genes annotated to more specific terms (56):
- Actn4 (actinin alpha 4)
- Adcy9 (adenylate cyclase 9)
- Alk (anaplastic lymphoma kinase)
- Artn (artemin)
- Ascl1 (achaete-scute family bHLH transcription factor 1)
- Atp11a (ATPase, class VI, type 11A)
- B9d2 (B9 protein domain 2)
- Bax (BCL2-associated X protein)
- Bcl2 (B cell leukemia/lymphoma 2)
- Bcl2l11 (BCL2 like 11)
- Brd2 (bromodomain containing 2)
- Casp2 (caspase 2)
- Cfap53 (cilia and flagella associated protein 53)
- Chtop (chromatin target of PRMT1)
- Coro1c (coronin, actin binding protein 1C)
- Creb1 (cAMP responsive element binding protein 1)
- Dll3 (delta like canonical Notch ligand 3)
- Dusp1 (dual specificity phosphatase 1)
- Egln3 (egl-9 family hypoxia-inducible factor 3)
- Egr3 (early growth response 3)
- Elp1 (elongator complex protein 1)
- Erbb2 (erb-b2 receptor tyrosine kinase 2)
- Ffar3 (free fatty acid receptor 3)
- Gdnf (glial cell line derived neurotrophic factor)
- H13 (histocompatibility 13)
- Hrk (harakiri, BCL2 interacting protein (contains only BH3 domain))
- Kifbp (kinesin family binding protein)
- Ltap1 (lipid transport auxiliary protein 1)
- Maged1 (MAGE family member D1)
- Morc2a (microrchidia 2A)
- Myo9a (myosin IXa)
- Nf1 (neurofibromin 1)
- Ngf (nerve growth factor)
- Npat (nuclear protein in the AT region)
- Nrg1 (neuregulin 1)
- Nsun2 (NOL1/NOP2/Sun domain family member 2)
- Ntf3 (neurotrophin 3)
- Ntrk1 (neurotrophic tyrosine kinase, receptor, type 1)
- Pds5b (PDS5 cohesin associated factor B)
- Phox2a (paired-like homeobox 2a)
- Phox2b (paired-like homeobox 2b)
- Plxna4 (plexin A4)
- Polb (polymerase (DNA directed), beta)
- Psph (phosphoserine phosphatase)
- Rala (Ras like proto-oncogene A)
- Ret (ret proto-oncogene)
- Rpgrip1l (Rpgrip1-like)
- Sema3a (sema domain, immunoglobulin domain (Ig), short basic domain, secreted, (semaphorin) 3A)
- Setd5 (SET domain containing 5)
- Sh3pxd2a (SH3 and PX domains 2A)
- Slc20a2 (solute carrier family 20, member 2)
- Smg9 (SMG9 nonsense mediated mRNA decay factor)
- Sox10 (SRY (sex determining region Y)-box 10)
- Sox11 (SRY (sex determining region Y)-box 11)
- Ssr2 (signal sequence receptor, beta)
- Unk (unkempt family zinc finger)

Phenotype: abnormal sympathetic system morphology
any structural anomaly of the part of the autonomic nervous system that innervates smooth muscle, cardiac muscle and glands and mediates the body's response to stressful situations
Identifier: MP:0001007
Synonyms: abnormal adrenergic system morphology; abnormal somatic sympathetic system morphology; abnormal thoracolumbar system morphology
Parent terms: is a abnormal autonomic nervous system morphology
Child terms with annotated genes: abnormal sympathetic ganglion morphology (54); abnormal sympathetic neuron morphology (10); abnormal sympathetic postganglionic fiber morphology (3); abnormal splanchnic nerve morphology (1)
